GO term: Ndc80 complex
Species: Caenorhabditis elegans
Database: Gene Ontology annotations
Description: An essential outer kinetochore complex involved in the attachment of microtubule ends to the chromosomes during mitosis.
Identifier: GO:0031262
Synonyms: Nuf2-Ndc80 complex
Parent terms: is a protein-containing complex; part of outer kinetochore
Aspect: cellular component
Evidence codes: IBA biological aspect of ancestor; IDA direct assay; IEA electronic annotation; IPI physical interaction

Genes annotated directly (4):
- kbp-4 (KNL (kinetochore null) Binding Protein): part of, IDA PMID:17129783; IPI PMID:17129783
- kbp-3 (Kinetochore-binding protein 3): part of, IDA PMID:17129783; IPI PMID:17129783
- ndc-80 (Kinetochore protein ndc-80): part of, IDA PMID:17129783; IPI PMID:17129783; IEA; IBA
- him-10 (Kinetochore protein Nuf2 homolog): part of, IDA PMID:17129783; IPI PMID:17129783; IEA; IBA
